Set: macrophage chemotaxis
Species: Homo sapiens
Database: Harmonizome dataset GO Biological Process Annotations 2025
Description: The movement of a macrophage in response to an external stimulus. (Gene Ontology, GO_0048246)
Link: http://amigo.geneontology.org/amigo/term/GO:0048246
Set type: biological process
Association: gene-biological process associations from curated gene annotations
Measurement: association by literature curation

Genes (12):
AZU1, CCL2, CCL3, CCL5, CKLF, CXCL17, EDN2, EDNRB, LGALS3, SAA2, SFTPD, TAFA4
